Organism: Homo sapiens
Source: DisGeNET, all sources
Class: Mental or Behavioral Dysfunction

Score 0.3 or more (17):
TNFRSF1B, TPH2, DPYSL2, HLA-A, HSPA1A, HSPA1L, IFNG, NTRK2, ALDH3B1, CCKAR, CYP2B6, DDC, IL2, IL4, YWHAZ, CALR, HLA-DRB4

Score below 0.1, mostly text-mined (36):
BDNF IL6 HSPA1B MAOA TNF ABO CNR1 COMT CUX1 CYP1A2 DRD5 DRP2 HCLS1 HTR1A HTR2A IFNGR2 IL1RN IL2RB IL10 MAOB NGFR SERPINE1 PAX6 RELN S100B
CCL2 TCF3 TERT TH TNFRSF1A TPH1 KHSRP PSIP1 SIGLEC7 MIAT C20orf181

Disease: Paranoid Schizophrenia
UMLS: C0036349
